# NCIH929

Organism: Homo sapiens
Source: Harmonizome dataset CCLE Cell Line Gene CNV Profiles
Set type: cell line
Association: gene-cell line associations by copy number variation of gene across cell lines
Measurement: copy number variation by microarray

Human multiple myeloma cell line; established from the pleural effusion of a 62-year-old white woman with myeloma (IgAkappa) at relapse. (BRENDA Tissue and Enzyme Source Ontology, BTO_0002416)

High copy number (1315):
GPR119, SLC25A14, RBMX2, RAB33A, ZNF280C, AIFM1, SPANXC, LDOC1, SMARCA1, UTP14A, BCORL1, APLN, ZDHHC9, ELF4, XPNPEP2, SASH3, OCRL, USH2A, SLC19A2, ATP1B1, CCDC181, BLZF1, GPR161, TIPRL, SFT2D2,
GPR52, TBX19, ANKRD36BP1, MIR557, LOC100505918, XCL2, XCL1, RC3H1, DMXL1, MPZL1, RCSD1, MPC2, GPA33, ILDR2, STYXL2, MAEL, SLC44A1, LINC00626, SCYL3, NTMT2, METTL18, MIR3119-1, MIR3119-2, FIRRM, FMO6P,
LINC01142, MIR1295A, MIR1295B, F5, FMO3, SELP, GORAB, SELL, FMO1, FMO2, DCAF6, SELE, SNORD47, SNORD44, SNORD81, SNORD80, ZBTB37, GAS5, SNORD77, SNORD74, SNORD75, SNORD78, SNORD79, SNORD76, GAS5-AS1,
SERPINC1, FMO9P, POGK, TADA1, ADCY10, POU2F1, CD247, CREG1, DPT, MIR214, DNM3OS, MIR3120, MIR199A2, TOP1P1, PRRX1, FMO4, MROH9, TNFSF4, TNFSF18, LOC100506023, SUCO, CCDC190, HSD17B7, C1orf105, PIGC,
PRDX6, CENPL, SLC9C2, KLHL20, DARS2, METTL13, TMCO1, MGST3, ALDH9A1, LOC440700, MIR3658, FAM78B, MIR921, KIFAP3, FASLG, LRRC52, LMX1A, DDR2, RGS4, NME7, LOC730159, ANKRD45, NUF2, RXRG, LOC100505795,
MYOC, REXO2, NXPE4, NXPE1, VAMP4, PRRC2C, SPTA1, OR10Z1, OR6K3, MNDA, OR6K2, OR6N1, OR6K6, OR6N2, LOC400794, RBM7, OR6P1, OR10X1, OR6Y1, PYHIN1, OR10K2, OR10R2, OR10T2, OR10K1, CD1B,
CD1E, ETV3L, ETV3, CYCSP52, INSRR, SH2D2A, MIR765, LRRC71, ARHGEF11, NTRK1, PEAR1, NXPE2, MIR100, MIRLET7A2, CADM3-AS1, IFI16, ACKR1, CADM3, FCER1A, AIM2, OR10J3, ESRRG, SPATA46, MIR4654, MIR556,
UCK2, DUSP12, FCRL1, CD5L, LOC646268, SNHG28, SLAMF8, APCS, CRP, VSIG8, OR10J1, FCRL6, DUSP23, CFAP45, TIGD2, IQGAP3, HAPLN2, TTC24, NAXE, GPATCH4, CRABP2, HDGF, MRPL24, METTL25B, ISG20L2,
GPRIN3, NNMT, C11orf71, NOS1AP, OR10J5, PRCC, CD1C, CD1A, OR8B4, SLAMF6, BLID, OR8D4, OR6X1, OR4D5, OR6T1, OR6M1, TMEM225, OR10S1, OR10G7, OR8B2, OR8B3, OR8D2, OR10G4, OR10G9, OR10G8,
OR8G5, OR8G1, OR8D1, VWA5A, OR8B8, KIRREL1, FYRD1, PANX3, FCRL4, FCRL5, SPA17, SIAE, SLAMF9, IGSF9, TAGLN2, OLFML2B, FAM13A-AS1, FCRLB, FCRLA, MIR125B1, MIR100HG, OR8B12, OR8A1, HERC3, NAP1L5,
CASQ1, SH2D1B, DCAF8, PEA15, C1orf226, UHMK1, UAP1, FCRL2, IGSF8, ATP1A2, KCNJ9, KCNJ10, PIGM, CD1D, LINC01133, VHLL, SMG5, GLMP, TMEM79, TSACC, PAQR6, PMF1, CCT3, BGLAP, PMF1-BGLAP,
SLC25A44, SEMA4A, NHLH1, TBCEL, PEX19, HTR3A, NES, BCAN, MEF2D, USP2-AS1, THY1, C1QTNF5, RNF26, MFRP, USP2, MCAM, NECTIN1, FAM13A, ZBTB16, FCRL3, SCARNA4, SNORA80E, KHDC4, RIT1, SYT11,
DNM3, SORL1, MEX3A, RAB25, LAMTOR2, EPHA5-AS1, SLAMF7, POU5F1P4, CD84, SLAMF1, EPHA5, PPIAL4E, APOA5, RXFP4, TMPRSS5, CLDN25, ZW10, RHBG, MIR9-1HG, MIR9-1, NCSTN, COPA, VANGL2, SUMO1P3, HTR3B,
GON4L, DDX25, HYLS1, PUS3, PATE4, STT3A, ACRV1, PATE1, PATE2, EI24, CHEK1, PATE3, FEZ1, CDON, IGSF9B, MIR4697, CFAP126, TMPRSS13, MPZ, SDHC, FXYD6, FXYD2, FXYD6-FXYD2, PBX1, CACTIN,
FZR1, LY9, CACTIN-AS1, TBXA2R, DOHH, GIPC3, MFSD12, TEKTIP1, HMG20B, PIP5K1C, TJP3, SMIM24, ZFR2, APBA3, MATK, MRPL54, RAX2, MIR4493, BSX, LOC341056, HSPA8, CLMP, ADAMTS4, NIT1, KLHDC9,
B4GALT3, PFDN2, UFC1, DEDD, USP21, PPOX, GRAMD1B, OR8G2P, UBQLN4, SSR2, LMNA, FCER1G, TOMM40L, MIR5187, APOA2, NDUFS2, NR1I3, BACE1-AS, BACE1, CEP164, RNF214, PCSK7, SIDT2, TAGLN, LOC100652768,
SIK3-IT1, APOA4, APOC3, APOA1, USP28, MIR555, NLRX1, ABCG4, NHERF4, DRC12, VPS11, HMBS, H2AX, C2CD2L, HINFP, DPAGT1, HYOU1, SLC37A4, CBL, MSTO1, MIR4492, UPK2, CXCR5, BCL9L, ITLN2,
F11R, ARHGAP30, USF1, NECTIN4, TSTD1, BUD13, ZPR1, ESAM, VSIG2, MSANTD2, NRGN, ARHGEF2, MIR637, DAPK3, SNORD37, EEF2, CT47A7, CT47A4, CT47A3, CT47A2, CT47A1, CT47A9, CT47A8, GLUD2, CT47B1,
CT47A6, CT47A5, CT47A12, CT47A11, CT47A10, C1GALT1C1, NMRK2, ATCAY, KIRREL3-AS2, SC5D, TRIM29, RPUSD4, GSEC, SIRAL1, SRPRA, FOXRED1, TIRAP, DCPS, ROBO3, ROBO4, TMEM218, HEPN1, HEPACAM, CCDC15, ITLN1,
SENCR, FLI1, KCNJ1, KCNJ5-AS1, KCNJ5, TP53AIP1, ARHGAP32, SNX19, MIR3656, TRAPPC4, RPS25, RPL23AP64, DDX6, TREH, PHLDB1, CD244, GNA15, S1PR4, GNA11, TLE6, THOP1, SGTA, ZNF556, ZNF554, ZNF555,
SLC39A3, DIRAS1, ZNF57, ZNF77, TLE5, TLE2, ZBTB7A, PIAS4, SPATA19, JHY, UBASH3B, CD48, PCP4L1, ZNF202, SCN3B, DSCAML1, PKLR, FDPS, HCN3, RUSC1, RUSC1-AS1, ASH1L-AS1, B3GAT1, B3GAT1-DT, RGS5,
PLET1, PTS, NFIC, TEX12, IL18, SDHD, TIMM8B, BCO2, MIR3167, KIRREL3-AS3, NCLN, FDXACB1, CFAP68, LOC100128239, THYN1, ACAD8, JAM3, NCAPD3, MIR4301, ANKK1, DRD2, CLK2, ENTREP3, SCAMP3, TTC12,
NCAM1-AS1, ADAM15, DCST1, EFNA4, LOC100505666, EFNA3, GRIK4, PKNOX2, SH2D3A, GPR108, TRIP10, BARX2, ST3GAL4, NFRKB, TMEM45B, APLP2, ADAMTS15, CELF5, ST14, LINC00900, PRDM10-DT, TECTA, IFT46, ARCN1, LCE4A,
KPLCE, LCE2A, LCE2D, LCE3A, LCE2B, LCE2C, ADAMTS8, ZBTB44, CRTAM, MPZL3, MPZL2, SCN2B, JAML, CD3E, SCN4B, KBTBD3, AASDHPPT, PIH1D2, DLAT, CD3D, NKAPD1, C11orf52, DIXDC1, CRYAB, HSPB2-C11orf52,
HSPB2, GTF2F1, ACER1, SLC25A41, ALKBH7, CLPP, PSPN, BRINP2, MIR3940, KHSRP, TNFSF9, TUBB4A, RPL31P11, CD70, TNFSF14, C3, TECRL, TINCR, VPS26B, TLCD5, POU2F3, LOC649133, FDX1, SAFB2, CD3G,
UBE4A, ATP5MG, SNCA, NCAM1, SNCA-AS1, DCST2, ZBTB7B, FLAD1, PYGO2, PBXIP1, SHC1, CKS1B, LENEP, MIR4258, PMVK, SAFB, CHRNB2, ADAR, POU2AF2, SLC37A2, LCE1F, KPRP, MAP2K2, PLEKHJ1, SF3A2,
MIR1227, AMH, MIR4321, OAZ1, JSRP1, PEAK3, SIRT6, CREB3L3, PRDM10, EFNA2, FAM174C, TMPRSS4, IL10RA, RASAL2-AS1, LOC730102, HSPA6, SPRR4, SPRR1A, PAFAH1B2, ASH1L, CADM1, MIR34C, MIR34B, BTG4, PRR9,
LORICRIN, LELP1, SPRR2G, SPRR2C, MSANTD4, GLB1L3, SLC25A23, MIR488, PAPPA2, NBPF15, RASAL2, LCE3D, LCE3E, LCE5A, CRCT1, NBPF14, PCSK4, REEP6, ADAMTSL5, PLK5, C19orf25, MBD3, MEX3D, LOC100131626, APC2,
NRTN, CRNN, ZNRF4, MTX1, MIR92B, MUC1, THBS3, MICOS13, UBE2Q1, SHE, RPL36, HSD11B1L, ARHGAP20, KCNN3, LSM7, LOC100132078, OAF, PTPRS, LOC100128568, NDUFA11, VMAC, CAPS, RANBP3, DOT1L, LINGO3,
CENATAC, ANKRD24, MUM1, DPM3, EFNA1, SLC50A1, SPRR2F, ALG9, CIRBP, CIRBP-AS1, PPP2R1B, LAYN, HOATZ, GADD45B, SMIM35, LMNB2, TIMM13, SEC16B, POU2AF1, MIR4491, FCGR2A, GAMT, DAZAP1, KIRREL3, LCE1C,
LCE6A, SMCP, SPRR1B, SPRR3, IVL, SIK3, FOXR1, UQCR11, TTC36, TMEM25, FCGR3A, SPRR2A, SPRR2D, PGLYRP4, PGLYRP3, SPRR2B, PRR22, DUS3L, S100A7P3, S100A7A, CRB3, ASTN1, ACSBG2, LCE1B, LCE1A,
LONP1, RFX2, ATF6, FLG2, FLG, TRIM46, KRTCAP2, SPPL2B, TDRD10, FGF7P3, FUT6, FUT3, FUT5, TMPRSS9, VAV1, NDUFS7, CARD18, SPRR2E, EBI3, SIK2, ARHGEF12, LTAP1, HAX1, UBAP2L, AQP10,
ATP8B2, GRIA4, RPS15, CFAP141, TPM3, MIR190B, S100A7, IL6R, CASP4, RPS27, DENND4B, SLC39A1, RAB13, JTB, CRTC2, CREB3L4, ILF2, SLC27A3, GATAD2B, NPR1, SNAPIN, CASP1, CARD16, LOC643923, ZC3H12C,
ABHD17A, BTBD2, POLRMT, HCN2, RNF126, FGF22, BSG, RDX, C11orf87, MLLT1, S100A9, POGLUT3, ATP1A4, CARD17P, PEX11G, LOC100128573, SAXO5, S100A8, MMRN1, CD209, ACAT1, CLEC4M, CLEC4G, CUL5, S100A6,
CLEC4GP1, DDX10, S100A13, S100A14, S100A16, S100A1, CHTOP, ATP5F1D, MIDN, ELMOD1, CSNK1G2-AS1, ADAT3, SCAMP4, SCARNA3, TCF3, CASP12, INTS3, GZMM, CDC34, CASP5, ALKBH8, SLN, KLF16, CSNK1G2, PRSS57,
FSTL3, GPX4, HRNR, TCHH, RPTN, S100A11, TCHHL1, MIR5087, CATSPERD, NBPF10, SBNO2, COP1, ARHGAP45, POLR2E, ZNF358, NPAT, ATP8B3, MCOLN1, POU2AF3, FCER2, PCP2, PET100, XAB2, COLCA1, DENND1C,
CAMSAP3, ATM, S100A5, FLJ22184, LYPLA2P2, EVI5L, TMIGD2, SHD, FSD1, C2CD4C, CBARP, YJU2, S100A4, S100A3, S100A2, EXPH5, S100A12, IZUMO4, AP3D1, MISP, MIR4747, PALM, KMT2A, SHC2, NUP210L,
CTXN1, LRRC8E, TIMM44, SNAPC2, TGFBR3L, MAP2K7, LOC100288123, MIR1909, REXO1, TICAM1, GNG7, DPP9-AS1, STK11, DPP9, MPND, RAB39A, STAP2, CNN2, GUCY1A2, UHRF1, LOC100129520, GJA8, GJA5, MOB3A, GRIN3B,
TMEM259, MRPL9, RIIAD1, OAZ3, TDRKH, RORC, THEM5, THEM4, LINGO4, S100A10, C2CD4D, LOC100132111, MIR7-3, MIR7-3HG, CEP57, MTMR2, FAM76B, FEM1A, ARHGEF18, SH3GL1, PNPLA6, RETN, STXBP2, TRAPPC5, MCEMP1,
ARHGAP36, WDR18, ONECUT3, MIR1260B, JRKL, CCDC82, KDM4B, DDI1, ARRDC5, PLIN3, CCL25, ELAVL1, TUFT1, MIR554, CGN, GPHRB, GRIA3, ABCA7, HSPA7, MKNK2, ETS1, PLPP2, MIR4745, CERS4, PTBP1,
MIR3187, PLPPR3, SNX27, CELF3, C11orf65, GABPB2, LYSMD1, TIPE2, CDC42SE1, SEMA6C, C1orf56, MLLT11, HJV, MIR4746, RAP2C, STK26, UBXN6, CHAF1A, H3C13, FCGR1A, JRKL-AS1, SETDB1, PRUNE1, ANXA9, BNIPL,
MINDY1, CERS2, CFD, ELANE, PRTN3, AZU1, PDZK1, MTNR1B, H2BC20P, MIER2, FBN3, PDIA3P1, CHD1L, IZUMO1R, FCGR2C, ACP6, BCL9, LOC643733, POLR3C, RBM8A, NUDT17, GNRHR2, TXNIP, FLJ25758, FCGR3B,
HEPHL1, ARID3A, ENDOD1, HDGFL2, ADGRE4P, TPGS1, SCNM1, TNFAIP8L2-SCNM1, MTMR11, SF3B4, PLIN4, CIMAP1D, ENOX2, FRMD7, GLB1L2, MADCAM1, TMOD4, VPS72, KISS1R, NRARP, LCE3B, ADGRE1, OR13H1, ANKRD35, PIAS3,
PEX11B, GPHRA, CD160, MIR4693, PRKAB2, GPR83, LINC00624, FMO5, ANKRD49, MRE11, LIX1L, POLR3GL, ANKRD34A, STAG2, SH2D1A, SRSF8, NOX4, OPCML, OTUD7B, SMCO4, FAT3, PSMD4, RFX5, ZNF687, PIP5K1A,
PI4KB, MIR4490, DLG2, HS6ST2-AS1, MBNL3, PABIR2, R3HDM4, TRIM64B, SELENBP1, MAML2, ANAPC2, RNF208, TMEM203, NDOR1, CIMIP2A, RNF224, SLC34A3, CYSRT1, TUBB4B, TPRN, SSNA1, PLEKHO1, GBA1, IGSF1, ITGA10,
MED16, PSMB4, INSR, PCGEM1, LRG1, SLC36A4, PIWIL4, C11orf97, FUT4, LOC728989, AMOTL1, MED17, SNORA8, SNORA1, SNORA32, SNORA18, MIR1304, SNORA40, TAF1D, CEP295, BKGD, SCARNA9, SNORA25, SNORD6, SNORD5,
ACTRT1, MBD3L2, MBD3L3, MBD3L4, MBD3L5, ZNF557, DCAF12L1, PRR32, XIAP, VSTM5, KDM4D, CWC15, KDM4E, PDGFD, FOLH1B, TRIM77, UBTFL1, H2BC21, H2AC21, H2AC20, DEUP1, SESN3, PLIN5, CTSK, TFDP3,
USP26, GPC4, MIR18B, MIR92A2, MIR106A, MIR363, MIR20B, MIR19B2, CCDC160, MIR450A1, MIR450A2, MIR424, MIR503, MIR450B, MIR542, MIR503HG, RTL8B, RTL8C, PRPF3, ANP32E, CA14, APH1A, C1orf54, STPG3-AS1, STPG3,
NELFB, TOR4A, RPS28, GBA1LP, KANK3, VPS45, CIART, FIRRE, HYDIN2, POGZ, SEMA6B, ECM1, FALEC, SLC35F2, MIR504, FGF13-AS1, FGF13, DCAF12L2, THOC2, CBLN2, CTSS, GOLPH3L, ENSA, HORMAD1, SV2A,
BOLA1, NAALAD2, CHORDC1, MCL1, ADAMTSL4, MIR4257, MRPS21, ADAMTS10, HPRT1, PHF6, PLAC1, LINC00629, ETDB, PABIR3, MOSPD1, SMIM10, RTL8A, ZNF75D, SMIM10L2B, SLC66A2, TXNL4A, HSBP1L1, KCNG2, RPRD2, TARS2,
CD226, SPANXD, MARCHF2, PANX1, ACTL9, MIR4999, ANGPTL4, RAB11B-AS1, CTDP1, HNRNPM, MYO1F, TMX3, GPC3, CT55, SMIM10L2A, INTS6L, FHL1, MMGT1, SLC9A6, MAGEC2, NDUFA7, RTTN, RNF115, DSEL, F9,
MAGEC3, RAB11B, OR2Z1, PRAM1, FCGR2B, ZNF414, MIR5011, LINC00908, LOC100505776, HS6ST2, ZNF449, RBFA, SOCS6, LOC100131655, SRD5A1P1, SALL3, TIPE1, MYDGF, NFATC1, OR7E24, ZNF699, ZNF559, ZNF177, ZNF559-ZNF177, OR7D4,
ZNF266, MBD3L1, ATP9B, DOK6, ZNF558, CDH19, ZNF516, MAP7D3, ADGRG4, MAGEC1, CWF19L2, SPANXN4, UBE2NL, SLITRK4, SPANXN2

Low copy number (1532):
ADCY8, RSF1, TTYH3, CARD11, LYNX1, TBX15, NXPH1, LY6D, ARID5B, B3GNT2, IQCE, YBEY, C21orf58, NCR1, FCAR, TMEM86B, PPP6R1, HSPBP1, SSC5D, SBK2, SBK3, ZNF628, PTPRH, ZNF784, BRSK1,
NAT14, SHISA7, ISOC2, ZNF865, ZNF524, ZNF579, FIZ1, IL11, KMT5C, COX6B2, GARIN5B, TMEM190, EPS8L1, PPP1R12C, TFPT, VSTM1, PRPF31, CNOT3, LENG1, TARM1, MIR516B1, MIR518A2, MIR517C, MIR522, MIR521-1,
MIR519A1, MIR527, MIR520H, MIR516A1, MIR518E, MIR372, MIR373, MIR371B, MIR371A, LILRB1, LILRA2, LILRA1, TSEN34, LAIR2, LILRP2, KIR3DX1, LAIR1, LILRB5, LILRA4, CDC42EP5, LENG9, TTYH1, LENG8, MYC, CACNG6,
LILRB2, MIR4752, CHAT, TRPC4, MIR1323, MIR498, MIR512-2, MIR512-1, MIR520E, MIR519E, MIR515-1, MIR515-2, MIR523, MIR525, MIR520C, MIR520A, MIR521-2, MIR519D, MIR526A1, MIR524, MIR520F, MIR517A, MIR520B, MIR518C, MIR518B,
MIR518F, MIR526B, MIR1283-1, MIR519C, MIR519B, MIR516B2, MIR526A2, CYP11B1, LY6E, CYP11B2, LY6S-AS1, LY6E-DT, LY6H, NRBP2, PUF60, MIR937, SCRIB, CCDC166, LINC02878, MIR4664, SACK1H, ZNF696, ZNF707, MAFA, MAPK15,
ZFP41, GLI4, SHARPIN, MAF1, CYC1, WDR97, GPAA1, EXOSC4, MIR661, GRINA, PARP10, SPATC1, OPLAH, TOP1MT, EPN1, CASC8, TMEM150B, DNAAF3, UBE2S, SYT5, CCDC106, ZNF581, ZNF580, RPL28, TMEM238,
PCAT1, TNNI3, POU5F1B, KIR2DL3, LRATD2, LYPD2, SLURP1, THEM6, OSCAR, HNRNPA1P10, TMC4, NDUFA3, MYADM, MBOAT7, MIR518D, MIR518A1, NLRP12, MIR1283-2, MIR516A2, MIR519A2, GPIHBP1, LILRA5, ZNF132, NLRP4, NLRP13,
SCX, HSF1, BOP1, ZNF34, ZNF251, DGAT1, SLC39A4, MROH1, SLC52A2, CATSPERQ, FBXL6, SCRT1, PPP1R16A, LRRC24, VPS28, LRRC14, C8orf82, RECQL4, SLC33A2, CPSF1, MIR939, MIR1234, HGH1, GPT, ZNF517,
RPL8, FOXH1, KIFC2, ZNF16, AMZ1, DPRX, TRIB1, GP6, COMMD1, GRK3, CHSY1, MIR517B, MIR520G, MIR520D, GSDMD, NAPRT, MROH6, GML, EPPK1, IQANK1, PLEC, NLRP9, RHPN1, RHPN1-AS1, U2AF2,
LOC646626, BCL10, C1orf52, TMED10P1, ZNF252P-AS1, ZNF252P, ARC, PSCA, LOC100288181, LY6K, ADGRB1, LILRB4, C8orf33, ZNF813, TPM3P9, MIR4648, BRAT1, LFNG, GPR20, LINC01300, SIGLEC16, SIGLEC11, ADCK5, TONSL, SMIM17,
ZNF470, ZNF71, LRRC4B, ASPDH, JOSD2, SYT3, EMC10, NR1H2, POLD1, GARIN5A, SPIB, KCNC3, NAPSA, NAPSB, MYH14, MYBPC2, ZNF7, NLRP7, CACNG8, MIR935, CACNG7, GNA12, ASAP1-IT1, ASAP1-IT2, TIGD5,
SLC27A5, ZNF324B, ZNF446, GPR32, SNORD88C, CLEC11A, ZNF324, LINC00861, MAVS, LINC00977, PYCR3, C12orf43, ATP8A1, KLK5, KLK3, KLK8, KLK9, KLK12, KLK10, KLK11, KLK14, KLK13, CTU1, KLKP1, SIGLEC9,
SIGLEC7, KLK4, SIGLEC17P, CD33, IGLON5, SIGLECL1, CLDND2, C19orf84, VSIG10L, ETFB, NKG7, LIM2, ZNF175, LINC01530, SIGLEC10, LOC100129083, CEACAM18, SIGLEC8, SIGLEC6, GSDMC, MIR5194, SYDE2, CYTH1, TNNT1, LOC284379,
CHST12, ZFTRAF1, DENND3, LINC00051, NLRP5, NLRP8, ZNF835, ZFP28, ZIM2, PEG3-AS1, PEG3, GALP, MIMT1, ZNF250, IZUMO2, SNAR-D, SNAR-B2, SNAR-B1, ZNF808, BIRC8, FAM90A27P, VN1R4, ZNF845, RNF216-IT1, ZNHIT6,
ODF2L, CLCA1, ZDHHC4, INTS15, ZNF853, SH3GLB1, ACTB, FSCN1, MIR589, FBXL18, ZNF321P, ZNF320, SHANK1, GRID2IP, FAM220A, EEF1D, RAC1, KDELR2, SNORD88A, SNORD88B, ACP4, C19orf48P, FLJ31662, CNN3, MIR760,
GCLM, ARHGAP29, DNTTIP2, ZNF473, ABCD3, PMS2CL, LINC01364, LMO4, LINC01140, LOC100129046, AIMP2, NSMCE2, USP42, ARHGAP39, RNF216, OCM, EIF2AK1, F3, SLC45A4, C1orf146, BTBD8, EPHX4, ZNF701, ZNF137P, ZNF611,
VN1R2, ZNF347, FNBP1L, TMEM277P, KLK1, KLK6, KLK7, SNORD21, RPL5, SNORA66, RPAP2, ZNF600, MIR4754, ZNF497, A1BG-AS1, A1BG, ZSCAN22, ZNF837, LRRC8C-DT, LRRC8B, OC90, LRRC8C, ZNF326, GEMIN8P4, GBP1P1,
RPS9, ZNF331, ZNF761, ZNF749, ZNF17, VN1R1, PTP4A3, RTKN2, KIR3DL3, ZSCAN5B, C19orf81, ZNF582-DT, ZNF583, ZNF667-AS1, ZNF471, EGR2, ADO, COMMD5, ZNF787, ZNF444, ZSCAN5A, GFI1, MRM2, NUDT1, ELFN1,
PMS2, INTS1, PSMG3, TFAMP1, PSMG3-AS1, MAFK, TMEM184A, C1GALT1, MLLT10P1, ZNF616, ZNF836, ZNF534, ZNF610, ZNF880, MIR643, ZNF528, PPP2R1A, CCN1, MIR125A, MIR99B, SPACA6, HAS1, MIRLET7E, FPR1, FPR2,
ZNF765, WIPI2, RNF216P1, NUDT4B, LOC100131564, DR1, CLCA3P, TMED5, RBAKDN, RBAK, RBAK-RBAKDN, CCDC18, DIPK1A, TMEM71, HPYR1, ZBTB45, MIR30D, MIR30B, ZFAT-AS1, ERVV-1, DDAH1, TLCD4, RWDD3, LOC729970, ZNF12,
RPA3, DAGLB, PTBP2, HSP90B3P, CDC7, LDLRAD3, LINC00333, ZNF677, ZNF665, SELENOF, SLC44A3, ERVV-2, GLMN, HFM1, ZNF256, ZC3H3, AURKC, ZNF805, ZNF460, NRBF2, GBP7, LOC646862, GTF2B, RPS5, ZNF584,
UNCX, ZNF416, ZIK1, ZNF134, ZNF530, ZNF772, ZNF550, ZNF549, ZNF586, FKBP1AP1, ZNF776, JRK, SUPV3L1, KCNK9, SRGN, ZNF304, TRAPPC2B, ZNF547, ZNF543, ZNF548, VPS26A, PBLD, HNRNPH3, SNORD98, CCAR1,
TACR2, DDX21, KIFBP, DDX50, HERC4, SIRT1, DNAJC12, ZNF542P, ATOH7, ZNF667, SNX8, MIR4655, MICALL2, LOC286094, FRG1BP, ZNF615, ZNF432, ZNF614, ZNF613, ZNF350, ZNF480, ZNF766, ZNF649, SLC29A4, CLCA2,
ZNF578, MTF2, NEUROG3, FAM241B, ZNF702P, ZNF816, ZNF816-ZNF321P, CYTH3, DPYD-AS1, TFDP1, CHRAC1, INTS13, FAM170B, GBP5, MIR4294, VSTM4, RPL13AP5, LRRC18, FERD3L, TWIST1, LOC100131257, MAPK8, TMEM273, PGBD3, DRGX,
SLC18A3, C10orf71, ETFRF1, SLC35A3, ZIM3, DUXA, ZNF264, MIOS, BARHL2, LINC02909, ANXA2P3, IRAG2, ZNF160, ZNF415, HS2ST1, RADIL, PAPOLB, TMEM196, AP5Z1, MIR4656, POLR1F, MIR3146, ZNF274, ZNF8, CYRIB,
RBMXL1, GBP2, GBP1, PKN2, GBP6, MIR137, MIR2682, ZNF525, ZFAND2A, MIR339, CYP2W1, ZNF211, ZSCAN4, ZNF773, ZNF671, GLCCI1, KYAT3, LOC442497, FOXL3-OT1, DNA2, EVI5, SLC25A16, KHDRBS3, TET1, HK1,
MIR4472-1, SNAR-F, ZNF577, MIR5698, RPL23P8, BHLHE41, SSPN, RASSF8-AS1, MIR4302, SEL1L2, NDUFAF5, ESF1, SP4, TRIM28, NDRG1, FGFR1OP2, TNRC18, PLPPR4, ZNF468, MRLN, TMEM26, TYSND1, SAR1A, VCAM1, ISM1-AS1,
FAM170B-AS1, ZNF587, MIR553, LRRC39, GPR88, LINC01349, ERCC6, ZNF418, SLC71A1, USP29, BRDT, ZNF644, TASP1, DBT, RTCA, GBP4, SIGLEC12, SP8, ZSCAN1, C19orf18, LOC100128398, NPFFR1, RDH13, ZNF544, HHLA1,
LINC01553, FAM133CP, CISD1, MIR137HG, POTEH, FLJ44511, PDGFA, MMD2, COX19, ZNF154, ZNF551, ZNF552, AGO2, LINC00842, MACROH2A2, MYPN, ZNF473CR, MROH5, TADA2A, FPR3, FAM20C, CDK1, REEP3, EXTL2, AIFM2,
UBE2M, CHMP2A, DNAAF11, C12orf71, MED21, TM7SF3, CHGB, ZWINT, LOC643406, PPA1, LOC729987, BTBD3, PHF20L1, CABCOCO1, TRMT6, LRRC8D, MIR3924, ZNF623, FRRS1, KIR2DL1, DPH5, ISM1, FOXK1, TRMT13, SNX7,
ZNF587B, WDFY4, ZNF417, ZNF814, PRPS1L1, DNAI7, SGPL1, PCBD1, UNC5B-AS1, SLC29A3, PCNA, PCNA-AS1, TMEM230, PROKR2, PRF1, ZNF606, NODAL, EIF4EBP2, TFAM, PLPPR5, GPR146, DNAAF5, PRKAR1B, ZNF329, RUFY2,
ZSCAN18, ZNF135, GDF10, CST2, ZNF582, NIPAL1, CRLS1, LRRN4, LOC100134868, MIR663A, MIR663AHG, NCOR1P1, PTK2, CST13P, CST8, CSTL1, NXT1, CST4, CST9, CST3, FAM182B, NKX2-4, XRN2, NKX2-2, CLCA4,
CST7, RASSF8, GGTLC1, CDC14A, COXFA4, GET4, CCN4, BMAL2, SUN1, BMP2, GPCPD1, MRPS35, REP15, MANSC4, MCM8, MZF1, SLC30A7, S1PR1, MACC1-AS1, MACC1, PER3P1, ITPR2, ZNF83, HAO1, DNAJA1P5,
TMX4, LINC01433, SHLD1, ADRA1D, SLC23A2, PRNT, PRNP, PRND, PHYHIPL, SNAP25, LAMP5, PAX1, ANKEF1, PALD1, ZFAT, NFXL1, UBE2D1, IPMK, ADAP1, ZNF419, PCDH9, GDF2, ZNF705A, CST1, ITGB8,
ICA1, HAO2, HSD3B1, ZNF697, NLRP11, JMJD1C-AS1, ACSS1, MIR103B2, MIR103A2, ZNF841, PANK2, CNGA1, TGM6, ZNF343, SNORD119, SNRPB, MIR1292, NOP56, SNORD86, SNORD57, SNORA51, SNORD110, SNORD56, CPXM1, DDRGK1,
C20orf141, PCED1A, SLC4A11, TMEM239, FASTKD5, UBOX5-AS1, UBOX5, AVP, OXT, MRPS26, GNRH2, GFRA4, TEC, TMEM106B, PDYN, VRK3, ASAP1, NAPB, CST11, GZF1, PALMD, CD93, LINC00656, IFFO1, GAPDH,
SPSB2, ATN1, MRPL51, SCARNA10, C12orf57, NCAPD2, VAMP1, CD27, TAPBPL, CD27-AS1, PTPN6, MIR200C, MIR141, RPL13P5, DSTNP2, ENO2, PHB2, SCARNA12, EMG1, SPEF1, CENPB, SEC23B, SMIM26, POLR3F, RBBP9,
MIR3192, FLJ33581, PTHLH, STK38L, LINC00658, EIF3B, LINC00477, MIR920, LOC100131691, CST9L, FAM110A, FKBP1A, RAD21L1, SIRPD, TSPAN15, ZNF890P, AGR2, ANKMY2, SOSTDC1, AGR3, SDCBP2-AS1, FKBP1A-SDCBP2, SDCBP2, NSFL1C, SIRPB2,
HENMT1, EEIG2, TBATA, NOTCH2, ADAM30, MKKS, FAM90A1, FAM86FP, SLA, SNRPB2, OTOR, NBPF7P, REG4, CORIN, FAM66C, NANOG, NANOGNB, LPCAT3, C1RL-AS1, C1RL, RBP5, C1S, C1R, CD163, CLSTN3,
DPPA3, APOBEC1, GDF3, AHR, PEX5, ACSM4, PRPF38B, ARL4A, ST3GAL1, ZNF337, ENTPD6, NINL, LOC284798, VSX1, NANP, RHOBTB1, THBD, SSTR4, GPER1, HKDC1, ATP10D, HSD3B2, KIZ, LINC00622, PHGDH,
CLEC4C, APMAP, ZNF239, ZNF32-AS3, ZNF32-AS2, ZNF32-AS1, ZNF485, ZNF32, SASS6, ZNF487, MIR1296, ZFAND4, CSGALNACT2, LZTS3, ITPA, VPS16, ADAM33, VWDE, LOC339593, LRRC23, WARS2, CD163L1, LAG3, PTMS, ING4,
PIANP, ACRBP, TPI1, NOP2, LPAR5, CHD4, SCARNA11, MLF2, PLEKHG6, TNFRSF1A, SCNN1A, PRKCG, ADISSP, TCF15, SRXN1, VAV3-AS1, CD4, CDC25B, AP5S1, LOC100289473, ZNF133, PET117, KAT14, DZANK1, LINC00851,
COL28A1, TMEM74B, KLHL42, PRMT6, GOLT1B, CENPBD2P, SNPH, PSMF1, TRIM45, MIR942, TTF2, LINC01432, KRAS, LOC100270804, LINC00652, LOC100130539, ANKRD30BP3, JAG1, SCP2D1, MIR3156-1, RSU1P2, ZNF22-AS1, DEPP1, ZNF22, OR13A1,
SIRPA, CXCL12, NECAP1, CLEC4A, POU5F1P3, FOXJ2, C3AR1, FAM182A, CCDC91, FAM13C, NAA20, MEOX2, RFPL4A, CDS2, WT1, LINC00261, ZNF815P, MAN1A2, SPATA42, SCIN, FNDC7, VTCN1, GINS1, LOC284788, FXYD4,
ZNF488, FERMT1, RNF24, LINC00619, HNRNPA3P1, TGM3, ATRN, IDH3B, DNAAF9, EBF4, STOX1, SIGLEC1, STK35, SIRPG, INSM1, SMOX, FLRT3, ZNF384, GNB3, GPR162, P3H3, HSPA12B, CDCA3, USP5, CSNK2A1,
SPX, OVOL2, MGME1, C2CD5, LINC00841, ETNK1, CST5, EMBP1, RECQL, LDHB, SLC16A9, AGL, RNPC3, SLC52A3, SLCO1C1, C20orf202, OLFM3, LRRC72, SNORD17, SNX5, SCP2D1-AS1, RASSF4, LILRB3, ACTG1P4, LOC100129620,
AMY2B, LILRA6, CRNKL1, BCAR3, SNAP25-AS1, FAM135B, ABHD12, PYGB, TMEM72, PTPRA, CLEC6A, COPS7A, LTBR, BICC1, RIN2, ZNF28, PYROXD1, CMAS, SLC2A3, CCDC6, IAPP, KCNJ8, LOC100130264, SHLD2P3, PTGFRN,
DSTN, BFSP1, SNX13, NRSN2, PAK5, FOXA2, WT1-AS, AICDA, MFAP5, MTRNR2L5, GFUS, COL24A1, TENT5C, HNRNPF, UNC5B, SPTLC3, SCRT2, CTSLP2, TPTE2P3, CLEC4E, CLEC4D, DKK1, TXK, TMC2, RALGAPA2,
KIR3DL2, RASSF2, ZNF365, MBL2, TRIB3, RBCK1, DERA, CAD, EFR3A, ABCC9, SLCO1A2, DEFB125, TSPAN13, PCSK2, RRBP1, BANF2, SLX4IP, TBC1D20, RERGL, C20orf96, DEFB132, ZCCHC3, DEFB129, DEFB128, LINC00937,
SOX12, TG, UMAD1, RIMKLB, STXBP3, ANGPT4, MIR3974, SLCO1B3, PRKG1-AS1, ALOX5, ERP27, PZP, PZP2P, LINC00987, DEFB126, CAPZA3, PLCZ1, SMCO3, A2M-AS1, H2AJ, H4C16, WBP11, PHC1, M6PR, PHF14,
SKP1P2, HNRNPA1P33, LOC441666, LOC649352, PPFIBP1, CRPPA-AS1, FRMPD2, STRAP, EPS8, SYT15, A1CF, GPRIN2, COL13A1, BZW2, LRRC20, PLCB4, CD101, ASAH2B, KLK2, ZNF33B, RBP3, BMS1, KIF16B, PARGP1, LINC00612,
CLEC2D, ART4, ARHGDIB, ETV1, C12orf60, MAS1, ABCA4, PLEKHA5, CLEC1A, CLEC7A, DTD1, KLRC4, CLEC9A, CLEC2A, CLEC2B, CLEC12B, CLEC12A, KLRF2, KLRF1, LINC00840, KLRC3, MIR5100, HMGCS2, CD69, NCOA4,
GYS2, LINC00839, LOC100129138, DNAH11, RSPO4, SPAG17, TMEM72-AS1, LOC100506393, ALG14, ZNF37BP, LOC374443, MSMB, AGAP7P, KIR2DL4, WWOX, PDE6H, A2M, MGP, GUCY2C, LMNTD1, MAD1L1, LMO3, CFAP61, LOC729603, MRPL18,
PNLDC1, TCP1, SNORA29, SNORA20, MGST1, AIRN, ACAT2, LOC100129518, KLRD1, GABARAPL1, KLRK1, KLRC4-KLRK1, GDAP2, WDR3, CLEC1B, CLECL1, SIGLEC5, MAGOHB, KLRA1P, MOCS2, LOC257396, RERG, TAS2R10, TAS2R8, TAS2R9,
TAS2R7, PRH1, TAS2R13, PRR4, TAS2R50, PRH2, TAS2R14, GLT1D1, STYK1, SLCO1B7, A2ML1, KLRG1, KLRB1, TAS2R42, PLBD1, ATF7IP, PIK3C2G, LPAL2, PDE3A, AEBP2, WTAP, SYNDIG1, PARG, KLRC1, COL11A1,
SLC24A3, DEFB127, FRMPD4, TAS2R30, SLC22A3, PRB3, OGDHL, C10orf53, IGF2R, HSD3BP4, SLC22A1, PTPRO, TSNARE1, YBX3, TAS2R20, TAS2R31, LRRTM3, SLC2A14, HSPB7, PRB4, JMJD1C, SLC22A2, COL22A1, HDAC9, OLR1,
PLG, TAS2R46, ABCB5, LINC01559, CHLSN, LOC100506314, LINC01252, RASGEF1A, DISP1, DDX12P, SMCO2, TMEM52B, NBPF6, AGPAT4-IT1, MAP3K4, SLCO1B1, KLK15, GPR12, MCF2L, GPRC5D, MIR614, N4BP2L1, HSPH1, APOD, ZAR1L,
MIR570, SHISA2, B3GALT2, AGPAT4, NPY4R, EMP1, CRPPA, LINC00442, RNU6-78P, POLR1D, BCAT1, MANSC1, LOH12CR2, DGKB, RPL13AP20, DDX47, CLCNKA, RNF6, STARD13-AS, CCNA1, SERTM1, MEDAG, MTIF3, GTF3A, TPTE2P6,
RASL11A, SNORD102, SNORA27, RPL21, RFXAP, EXOSC8, ALG5, MIR613, MICOS10P1, N4BP2L2-IT2, SLC44A5, VAV3, LINC00423, CPAP, MAB21L1, GSX1, CDKN1B, CSTF2T, C1QTNF9, RFC3, MTMR6, CDK8, NTNG1, NUP58, USP12,
CCDC169, RNF17, DUSP16, PABPC3, ANK3, LINC00398, TEX26-AS1, DPYD, N4BP2L2, TAS2R19, FAM234B, KL, AMER2, GPR19, PCOTH, C1QTNF9B, APOLD1, URAD, CDX2, CREBL2, SPATA13-AS1, USPL1, SOHLH2, SPART-AS1, PDX1,
TRAPPC9, SPART, RXFP2, SLC46A3, POMP, CSNK1A1L, HMGB1, SUPT20H, LINC00654, LETM1, LINC00327, MIR605, LRP6, MIR2276, GSG1, AGAP6, MTUS2-AS1, CCDC169-SOHLH2, TLCD4-RWDD3, PAN3-AS1, MIR2681, LINC00544, UBL3, LINC00297, LINC00460,
LPA, LINC00426, MICU2, BIVM-ERCC5, ERCC5, MIR548AS, ING1
